negative regulation of protein localization
Homo sapiens, Harmonizome dataset GO Biological Process Annotations 2023

Link: http://amigo.geneontology.org/amigo/term/GO_1903828
Set type: biological process
Association: gene-biological process associations from curated gene annotations
Measurement: association by literature curation

Genes (41):
- ACTN2 (actinin alpha 2)
- ANKRD13A (ankyrin repeat domain 13A)
- BTF3 (basic transcription factor 3)
- CAV3 (caveolin 3)
- CDK9 (cyclin dependent kinase 9)
- COMMD1 (copper metabolism domain containing 1)
- CORO2B (coronin 2B)
- CTNNA1 (catenin alpha 1)
- FLCN (folliculin)
- GDI2 (GDP dissociation inhibitor 2)
- GOPC (golgi associated PDZ and coiled-coil motif containing)
- GPM6B (glycoprotein M6B)
- GSK3B (glycogen synthase kinase 3 beta)
- ILRUN (inflammation and lipid regulator with UBA-like and NBR1-like domains)
- LATS1 (large tumor suppressor kinase 1)
- LATS2 (large tumor suppressor kinase 2)
- LEPROT (leptin receptor overlapping transcript)
- LILRB4 (leukocyte immunoglobulin like receptor B4)
- LZTFL1 (leucine zipper transcription factor like 1)
- MACROH2A1 (macroH2A.1 histone)
- MAP1A (microtubule associated protein 1A)
- MFHAS1 (multifunctional ROCO family signaling regulator 1)
- MTOR (mechanistic target of rapamycin kinase)
- NEDD4L (NEDD4 like E3 ubiquitin protein ligase)
- NSFL1C (NSFL1 cofactor)
- OTUD7B (OTU deubiquitinase 7B)
- PIAS4 (protein inhibitor of activated STAT 4)
- PICALM (phosphatidylinositol binding clathrin assembly protein)
- RIPOR2 (RHO family interacting cell polarization regulator 2)
- RNF4 (ring finger protein 4)
- ROCK2 (Rho associated coiled-coil containing protein kinase 2)
- SIN3A (SIN3 transcription regulator family member A)
- SIRT6 (sirtuin 6)
- SNX33 (sorting nexin 33)
- SPI1 (Spi-1 proto-oncogene)
- TAX1BP3 (Tax1 binding protein 3)
- TRIM40 (tripartite motif containing 40)
- TTBK2 (tau tubulin kinase 2)
- UBXN2B (UBX domain protein 2B)
- VCP (valosin containing protein)
- YWHAZ (tyrosine 3-monooxygenase/tryptophan 5-monooxygenase activation protein zeta)
